Organism: Rattus norvegicus
Source: Gene Ontology annotations
Aspect: cellular component
Evidence codes: IEA electronic annotation; ISO sequence orthology

Genes annotated directly (3):
- Emilin1 (elastin microfibril interfacer 1): part of, IEA; ISO
- Emilin2 (elastin microfibril interfacer 2): part of, IEA; ISO
- Emilin3 (elastin microfibril interfacer 3): part of, IEA; ISO

GO term: EMILIN complex
The elastin microfibril interface located protein (EMILINs) are glycoprotein complexes of the C1q/TNF superfamily characterized by an N-terminal EMI domain. EMILIN homotrimers assemble to form supramolecular EMILIN structures.
Identifier: GO:1990971
Parent terms: is a protein complex involved in cell-matrix adhesion; is a extracellular protein-containing complex; part of elastic fiber
